COMPOUND 7C [PMID: 22041175]
Homo sapiens, DGIdb

Targets (4):
- CYBB (cytochrome b-245 beta chain): inhibitor; GuideToPharmacology
- NOX1 (NADPH oxidase 1): inhibitor; GuideToPharmacology
- NOX4 (NADPH oxidase 4): inhibitor; GuideToPharmacology
- NOX5 (NADPH oxidase 5): inhibitor; GuideToPharmacology
